# wax biosynthetic process

Organism: Canis lupus familiaris
Source: Gene Ontology annotations
Aspect: biological process
Evidence codes: IEA electronic annotation

The chemical reactions and pathways resulting in the formation of wax, which includes C16 and C18 fatty acids.

Genes annotated directly (1):
- FAR2 (fatty acyl-CoA reductase 2): involved in, IEA

Identifier: GO:0010025
Synonyms: wax anabolism; wax biosynthesis; wax formation; wax synthesis
Parent terms: is a wax metabolic process; is a fatty acid derivative biosynthetic process
